Gene set: Glycogen storage disease type 4
Species: Homo sapiens
Database: Enrichr library Rare Diseases AutoRIF ARCHS4 Predictions
Set type: genes associated with a disease
Resource: https://amp.pharm.mssm.edu/geneshot/

Genes (200):
WI2-1896O14.1, OPTN, ART1, MYL1, H6PD, SCN4A, MYPN, MFN2, NOP9, ALPK3, PYGM, NEB, MYO18A, FITM1, NT5C1A, TOM1, CLTCL1, SMTNL2, FBXO40, SNTB1, SHISA4, CASQ1, STAC3, MOGS, TMEM127,
MB, NRAP, TCEA3, UNC93B1, PEBP4, TRIM54, UCP3, RPL7P3, CLCN7, MYH2, TNNT1, TRDN, RP11-766F14.2, ADSS1, MYOM3, SVIL, CRAT, STYXL2, TMBIM1, FLII, NFE2L1, TMEM52, CORO6, TMEM38A, EHBP1L1,
PPP1R3A, CKM, CYB5R1, TNNT3, LAMP1, ZDHHC7, PGM1, MYOZ3, RYR1, KIAA2013, PFKFB1, KIF1C, TICAM1, CMYA5, ISY1-RAB43, CTSA, FHL3, SMCO1, ESRRA, DNASE1L1, APOBEC2, ANKRD23, PPDPFL, SLC15A3, RP5-966M1.6,
OGDH, RPL3L, OBSCN, TCAP, CREG1, CTSD, FBP2, CLCN1, MYBPC2, PGAM2, DUSP13B, SMTNL1, SYNPO, TPP1, MAN2B1, ATP2A1, VGLL2, IL13RA1, SLC16A3, JPH2, LRRC20, SGCA, ANO6, ALDH4A1, DHRS7C,
CA3, PLEKHM2, SGCG, RAB5C, ANXA11, SYPL2, STBD1, DUSP29, C10orf71, OGFR, NAGLU, ABCD1, FHL1, KLHL40, TRIP10, MYF6, ENO3, WDR81, TNIP1, XIRP2, CTDNEP1, SDF4, ABRA, ASB2, GAMT,
PPP1R3C, AMPD1, KHNYN, TNNI2, TNNC1, MAPKAPK2, USP13, CEBPB, TNNC2, ZNF865, ZDHHC5, AGL, DCAF6, TPM2, PLPP7, MYLK2, GNS, MAP2K3, TMOD4, GAA, KLHL38, ZNF710, MYADML2, TWF2, CACNA1S,
HJV, MGAT1, SRL, MYH1, YBX3, PRKACA, SBNO2, GRN, CTSZ, ACADVL, LRRC14B, CTDSP1, MYOZ1, P4HB, FHOD1, RXRA, ACTN3, MYOT, TXLNB, ACTA1, MYBPC1, DUSP3, PSAP, YIPF7, PDLIM3,
ARAP1, GYS1, LMOD2, KLHL41, FYCO1, PERM1, PROB1, RAPGEF1, CHMP4B, STK40, LDHD, CACNG1, ASB10, SH3BGR, CD68, PLEKHO2, FCGRT, NUCB1, LRRC39, PRKAG3, PACSIN3, COQ8A, SLN, COX6A2, IGF2R
